dll4
Homo sapiens, Harmonizome dataset GeneRIF Biological Term Annotations

delta-like 4 (Drosophila). This gene is a homolog of the Drosophila delta gene. The delta gene family encodes Notch ligands that are characterized by a DSL domain, EGF repeats, and a transmembrane domain. [provided by RefSeq, Jul 2008] (NCBI Entrez Gene Database, 54567)

Set type: biological term
Association: gene-biological term associations from literature-supported statements describing functions of genes
Measurement: association by literature curation

Genes (22):
- IL6 (interleukin 6)
- IFNG (interferon gamma)
- ANGPT1 (angiopoietin 1)
- DLL1 (delta like canonical Notch ligand 1)
- NOTCH1 (notch receptor 1)
- FOXC2 (forkhead box C2)
- JAG1 (jagged canonical Notch ligand 1)
- VEGFA (vascular endothelial growth factor A)
- IL33 (interleukin 33)
- YY1 (YY1 transcription factor)
- AKT1 (AKT serine/threonine kinase 1)
- EFEMP1 (EGF-like fibulin extracellular matrix protein 1)
- DLL4 (delta like canonical Notch ligand 4)
- TEK (TEK receptor tyrosine kinase)
- PDGFA (platelet derived growth factor subunit A)
- MIR30A (microRNA 30a)
- NOTCH4 (notch receptor 4)
- SYNJ2BP (synaptojanin 2 binding protein)
- MYC (MYC proto-oncogene, bHLH transcription factor)
- EFNB2 (ephrin B2)
- NOTCH3 (notch receptor 3)
- HIF1A (hypoxia inducible factor 1 subunit alpha)
